# calcium ion transmembrane import into cytosol

Organism: Saccharomyces cerevisiae S288C
Source: Gene Ontology annotations
Aspect: biological process
Evidence codes: IMP mutant phenotype

A process in which a calcium ion is transported from one side of a membrane to the other into the cytosol by means of some agent such as a transporter or pore.

Genes annotated directly (1):
- YVC1 (Yvc1p): involved in, IMP PMID:27708136

Further genes annotated to more specific terms (3):
- MID1 (Mid1p)
- CSG2 (mannosylinositol phosphorylceramide synthase regulatory subunit)
- CCH1 (calcium channel protein CCH1)

Identifier: GO:0097553
Parent terms: is a calcium ion transmembrane transport
Child terms with annotated genes: release of sequestered calcium ion into cytosol (1); calcium ion import across plasma membrane (3)
